Organism: Schizosaccharomyces pombe
Source: Gene Ontology annotations
Aspect: molecular function
Evidence codes: IDA direct assay; IEA electronic annotation

Genes annotated directly (1):
- hpt1: enables, IDA PMID:20306; IDA PMID:5123876; IEA

GO term: guanine phosphoribosyltransferase activity
Catalysis of the reaction: GMP + diphosphate = guanine + 5-phospho-alpha-D-ribose 1-diphosphate.
Identifier: GO:0052657
Parent terms: is a purine phosphoribosyltransferase activity
